# RAMUCIRUMAB

Organism: Homo sapiens
Source: DGIdb

Targets (5):
- ALK (ALK receptor tyrosine kinase): PharmGKB
- EGFR (epidermal growth factor receptor): FDA, PharmGKB
- KDR (kinase insert domain receptor): antibody, inhibitor; ChEMBL, GuideToPharmacology, MyCancerGenome, TALC, TTD, TdgClinicalTrial
- KRAS (KRas proto-oncogene, GTPase): PharmGKB
- PDGFRA (platelet derived growth factor receptor alpha): antibody, inhibitor; MyCancerGenome, TALC
